Cerebral Hypomyelination
Homo sapiens, Harmonizome dataset DisGeNET Gene-Phenotype Associations

Reduced amount of myelin in the nervous system resulting from defective myelinogenesis in the white matter of the central nervous system. (Human Phenotype Ontology, HP_0006808)

Link: https://www.disgenet.org/browser/0/1/0/C2677328
Set type: phenotype
Association: gene-phenotype associations curated from genetic association studies
Measurement: genetic association by data aggregation from genome-wide association and other genetic association studies

Genes (29):
- ADSL (adenylosuccinate lyase)
- BCAP31 (B cell receptor associated protein 31)
- CYB5A (cytochrome b5 type A)
- CYB5R3 (cytochrome b5 reductase 3)
- EIF2B1 (eukaryotic translation initiation factor 2B subunit alpha)
- EIF2B2 (eukaryotic translation initiation factor 2B subunit beta)
- EIF2B3 (eukaryotic translation initiation factor 2B subunit gamma)
- EIF2B4 (eukaryotic translation initiation factor 2B subunit delta)
- EIF2B5 (eukaryotic translation initiation factor 2B subunit epsilon)
- GJC2 (gap junction protein gamma 2)
- HYCC1 (hyccin PI4KA lipid kinase complex subunit 1)
- PGAP2 (post-GPI attachment to proteins 2)
- PGAP3 (post-GPI attachment to proteins phospholipase 3)
- PHGDH (phosphoglycerate dehydrogenase)
- PIGL (phosphatidylinositol glycan anchor biosynthesis class L)
- PIGO (phosphatidylinositol glycan anchor biosynthesis class O)
- PIGV (phosphatidylinositol glycan anchor biosynthesis class V)
- PIGW (phosphatidylinositol glycan anchor biosynthesis class W)
- PIGY (phosphatidylinositol glycan anchor biosynthesis class Y)
- POLR3B (RNA polymerase III subunit B)
- RARS1 (arginyl-tRNA synthetase 1)
- RUBCN (rubicon autophagy regulator)
- SEPSECS (Sep (O-phosphoserine) tRNA:Sec (selenocysteine) tRNA synthase)
- SLC25A12 (solute carrier family 25 member 12)
- SOX10 (SRY-box transcription factor 10)
- STXBP1 (syntaxin binding protein 1)
- TBCD (tubulin folding cofactor D)
- TUBB4A (tubulin beta 4A class IVa)
- VPS11 (VPS11 core subunit of CORVET and HOPS complexes)
